Set: NME8
Species: Homo sapiens
Database: Harmonizome dataset Pathway Commons Protein-Protein Interactions
Description: NME/NM23 family member 8. This gene encodes a protein with an N-terminal thioredoxin domain and three C-terminal nucleoside diphosphate kinase (NDK) domains, but the NDK domains are thought to be catalytically inactive. The sea urchin ortholog of this gene encodes a component of sperm outer dynein arms, and the protein is implicated in ciliary function. Mutations in this gene are implicated in primary ciliary dyskinesia type 6.[provided by RefSeq, Nov 2009] (NCBI Entrez Gene Database, 51314)
Link: http://www.ncbi.nlm.nih.gov/gene/51314
Set type: interacting protein
Association: protein-protein associations from low-throughput or high-throughput protein-protein interaction data
Measurement: association by data aggregation

Genes (1):
APP
